Organism: Homo sapiens
Source: Enrichr library Rare Diseases AutoRIF Gene Lists
Set type: genes associated with a disease
Resource: https://amp.pharm.mssm.edu/geneshot/

Genes (47):
- RHO (rhodopsin)
- PIP (prolactin induced protein)
- TF (transferrin)
- RPE (ribulose-5-phosphate-3-epimerase)
- EDA (ectodysplasin A)
- FGG (fibrinogen gamma chain)
- NNT (nicotinamide nucleotide transhydrogenase)
- AFP (alpha fetoprotein)
- REN (renin)
- MX2 (MX dynamin like GTPase 2)
- PAM (peptidylglycine alpha-amidating monooxygenase)
- MSN (moesin)
- MALL (mal, T cell differentiation protein like)
- NCAM1 (neural cell adhesion molecule 1)
- TUBB3 (tubulin beta 3 class III)
- HP (haptoglobin)
- KY (kyphoscoliosis peptidase)
- CD4 (CD4 molecule)
- KIN (Kin17 DNA and RNA binding protein)
- PDF (peptide deformylase, mitochondrial)
- NPL (N-acetylneuraminate pyruvate lyase)
- BID (BH3 interacting domain death agonist)
- UBC (ubiquitin C)
- CHIA (chitinase acidic)
- CBLIF (cobalamin binding intrinsic factor)
- ABO (ABO, alpha 1-3-N-acetylgalactosaminyltransferase and alpha 1-3-galactosyltransferase)
- PRKN (parkin RBR E3 ubiquitin protein ligase)
- CFP (complement factor properdin)
- POMC (proopiomelanocortin)
- GCA (grancalcin)
- FRY (FRY microtubule binding protein)
- SMS (spermine synthase)
- BOLL (boule RNA binding protein)
- ITCH (itchy E3 ubiquitin protein ligase)
- IL10 (interleukin 10)
- PNP (purine nucleoside phosphorylase)
- ANG (angiogenin)
- MAL (mal, T cell differentiation protein (MAL blood group))
- BCR (BCR activator of RhoGEF and GTPase)
- POLE (DNA polymerase epsilon, catalytic subunit)
- ARC (activity regulated cytoskeleton associated protein)
- CBS (cystathionine beta-synthase)
- HLA-B (major histocompatibility complex, class I, B)
- MSC (musculin)
- TG (thyroglobulin)
- FES (FES proto-oncogene, tyrosine kinase)
- KERA (keratocan)

Gene set: Herpes zoster ophthalmicus
